Organism: Saccharomyces cerevisiae S288C
Source: Saccharomyces Genome Database phenotype annotations

Genes whose perturbation gives this phenotype (4):
- RDN25-1 (25S ribosomal RNA): reduction of function, classical genetics, mutant rRNA is expressed in a background deleted for all other copies PMID:21441349
- RDN25-2 (25S ribosomal RNA): reduction of function, classical genetics, mutant rRNA is expressed in a background deleted for all other copies PMID:21441349
- SNR34 (ncRNA): null, classical genetics PMID:17245450
- SNR46 (ncRNA): null, classical genetics PMID:17245450

Phenotype: resistance to chemicals: decreased (tubercidin)
Parent terms: is a resistance to chemicals: decreased
